Organism: Mus musculus
Source: DoRothEA
Confidence scale: A (highest, curated) to E (lowest, predicted from motifs or co-expression)

Confidence B, negative mode of regulation (1):
- Cdk6 (cyclin dependent kinase 6)

Confidence B, positive mode of regulation (13):
Anp32a Axin1 Ciita Cr2 Kdm2b Mad1l1 Med15 Nup210 Piezo1 Pstpip1 Ralgds Slc37a1 Vav2

Transcription factor: Tcf3 (transcription factor 3)
